Gene set: 15604263-Table2
Species: Homo sapiens
Database: Harmonizome dataset GeneSigDB Published Gene Signatures
Study: PMID:15604263
Link: http://genesigdb.org/genesigdb/signaturedetail.jsp?signatureId=15604263-Table2
Set type: PubMedID
Association: gene-PubMedID associations by PubMedID of publication reporting gene signature
Measurement: association by data aggregation

Genes (31):
- ABCD3 (ATP binding cassette subfamily D member 3)
- ABCF3 (ATP binding cassette subfamily F member 3)
- ABCB11 (ATP binding cassette subfamily B member 11)
- ABCF1 (ATP binding cassette subfamily F member 1)
- ABCA5 (ATP binding cassette subfamily A member 5)
- ABCA4 (ATP binding cassette subfamily A member 4)
- ABCA12 (ATP binding cassette subfamily A member 12)
- ABCF2 (ATP binding cassette subfamily F member 2)
- ABCA2 (ATP binding cassette subfamily A member 2)
- ABCC1 (ATP binding cassette subfamily C member 1 (ABCC1 blood group))
- ABCC4 (ATP binding cassette subfamily C member 4 (PEL blood group))
- ABCB8 (ATP binding cassette subfamily B member 8)
- ABCA1 (ATP binding cassette subfamily A member 1)
- ABCB6 (ATP binding cassette subfamily B member 6 (LAN blood group))
- ABCC6 (ATP binding cassette subfamily C member 6)
- ABCB1 (ATP binding cassette subfamily B member 1)
- ABCB4 (ATP binding cassette subfamily B member 4)
- ABCD2 (ATP binding cassette subfamily D member 2)
- ABCC3 (ATP binding cassette subfamily C member 3)
- ABCC5 (ATP binding cassette subfamily C member 5)
- ABCA3 (ATP binding cassette subfamily A member 3)
- ABCG1 (ATP binding cassette subfamily G member 1)
- ABCG2 (ATP binding cassette subfamily G member 2 (JR blood group))
- ABCB7 (ATP binding cassette subfamily B member 7)
- ABCA8 (ATP binding cassette subfamily A member 8)
- CFTR (CF transmembrane conductance regulator)
- ABCC8 (ATP binding cassette subfamily C member 8)
- ABCB10 (ATP binding cassette subfamily B member 10)
- ABCA6 (ATP binding cassette subfamily A member 6)
- ABCC2 (ATP binding cassette subfamily C member 2)
- ABCE1 (ATP binding cassette subfamily E member 1)
